regulation of cytoskeleton organization
Homo sapiens, Harmonizome dataset GO Biological Process Annotations 2023

Any process that modulates the frequency, rate or extent of the formation, arrangement of constituent parts, or disassembly of cytoskeletal structures. (Gene Ontology, GO_0051493)

Link: http://amigo.geneontology.org/amigo/term/GO_0051493
Set type: biological process
Association: gene-biological process associations from curated gene annotations
Measurement: association by literature curation

Genes (115):
- ABL1 (ABL proto-oncogene 1, non-receptor tyrosine kinase)
- ARHGAP17 (Rho GTPase activating protein 17)
- ARHGAP18 (Rho GTPase activating protein 18)
- ARHGAP35 (Rho GTPase activating protein 35)
- ARHGAP44 (Rho GTPase activating protein 44)
- ARHGEF19 (Rho guanine nucleotide exchange factor 19)
- ARHGEF5 (Rho guanine nucleotide exchange factor 5)
- BAIAP2 (BAR/IMD domain containing adaptor protein 2)
- BAIAP2L1 (BAR/IMD domain containing adaptor protein 2 like 1)
- BICD1 (BICD cargo adaptor 1)
- BICD2 (BICD cargo adaptor 2)
- BST1 (bone marrow stromal cell antigen 1)
- BST2 (bone marrow stromal cell antigen 2)
- CAMSAP3 (calmodulin regulated spectrin associated protein family member 3)
- CAPN10 (calpain 10)
- CAPN2 (calpain 2)
- CAPN6 (calpain 6)
- CCDC88A (coiled-coil and HOOK domain protein 88A)
- CDC42 (cell division cycle 42)
- CDK10 (cyclin dependent kinase 10)
- CDK2AP2 (cyclin dependent kinase 2 associated protein 2)
- CELSR1 (cadherin EGF LAG seven-pass G-type receptor 1)
- CLASP1 (cytoplasmic linker associated protein 1)
- CLIC4 (CLIC family member 4)
- CLN3 (CLN3 lysosomal/endosomal transmembrane protein, battenin)
- CORO1A (coronin 1A)
- CORO2B (coronin 2B)
- CRK (CRK proto-oncogene, adaptor protein)
- CYLD (CYLD lysine 63 deubiquitinase)
- DAAM2 (dishevelled associated activator of morphogenesis 2)
- DAPK3 (death associated protein kinase 3)
- DIAPH1 (diaphanous related formin 1)
- DMTN (dematin actin binding protein)
- DYNLL1 (dynein light chain LC8-type 1)
- EFNA5 (ephrin A5)
- EPHA3 (EPH receptor A3)
- EPHA5 (EPH receptor A5)
- ESAM (endothelial cell adhesion molecule)
- EZR (ezrin)
- F11R (F11 receptor)
- FAM107A (family with sequence similarity 107 member A)
- FRMPD2 (FERM and PDZ domain containing 2)
- FSCN1 (fascin actin-bundling protein 1)
- FZD10 (frizzled class receptor 10)
- GPM6B (glycoprotein M6B)
- GRHL3 (grainyhead like transcription factor 3)
- GSK3B (glycogen synthase kinase 3 beta)
- HCK (HCK proto-oncogene, Src family tyrosine kinase)
- HIP1R (huntingtin interacting protein 1 related)
- HRAS (HRas proto-oncogene, GTPase)
- IFT54 (intraflagellar transport 54)
- IQCJ-SCHIP1 (IQCJ-SCHIP1 readthrough)
- IQGAP2 (IQ motif containing GTPase activating protein 2)
- KATNBL1 (katanin regulatory subunit B1 like 1)
- LRP1 (LDL receptor related protein 1)
- MAP6 (microtubule associated protein 6)
- MAP6D1 (MAP6 domain containing 1)
- MAPK1 (mitogen-activated protein kinase 1)
- MAPK3 (mitogen-activated protein kinase 3)
- MAPT (microtubule associated protein tau)
- MARK2 (microtubule affinity regulating kinase 2)
- MID1 (midline 1)
- MLST8 (MTOR associated protein MLST8)
- MPDZ (multiple PDZ domain crumbs cell polarity complex component)
- MTOR (mechanistic target of rapamycin kinase)
- NEDD9 (neural precursor cell expressed, developmentally down-regulated 9)
- NEXN (nexilin F-actin binding protein)
- NRG1 (neuregulin 1)
- ODAM (odontogenic, ameloblast associated)
- OR2A4 (olfactory receptor family 2 subfamily A member 4)
- P2RX7 (purinergic receptor P2X 7)
- PAK1 (p21 (RAC1) activated kinase 1)
- PAK2 (p21 (RAC1) activated kinase 2)
- PAK3 (p21 (RAC1) activated kinase 3)
- PATJ (PATJ crumbs cell polarity complex component)
- PDGFA (platelet derived growth factor subunit A)
- PDGFRB (platelet derived growth factor receptor beta)
- PEAK3 (PEAK family member 3)
- PFDN2 (prefoldin subunit 2)
- PHLDB1 (pleckstrin homology like domain family B member 1)
- PHLDB2 (pleckstrin homology like domain family B member 2)
- PLXNA3 (plexin A3)
- PLXNB1 (plexin B1)
- PRKAA1 (protein kinase AMP-activated catalytic subunit alpha 1)
- PRKAA2 (protein kinase AMP-activated catalytic subunit alpha 2)
- PRKCD (protein kinase C delta)
- PTK2 (protein tyrosine kinase 2)
- RAC1 (Rac family small GTPase 1)
- RAC3 (Rac family small GTPase 3)
- RALA (RAS like proto-oncogene A)
- RAPGEF3 (Rap guanine nucleotide exchange factor 3)
- RHOA (ras homolog family member A)
- RHOG (ras homolog family member G)
- RHOQ (ras homolog family member Q)
- RICTOR (RPTOR independent companion of MTOR complex 2)
- ROCK1 (Rho associated coiled-coil containing protein kinase 1)
- ROCK2 (Rho associated coiled-coil containing protein kinase 2)
- S100A8 (S100 calcium binding protein A8)
- S100A9 (S100 calcium binding protein A9)
- SH3BP1 (SH3 domain binding protein 1)
- SIGLEC15 (sialic acid binding Ig like lectin 15)
- SLC4A2 (solute carrier family 4 member 2)
- SMIM22 (small integral membrane protein 22)
- SORBS3 (sorbin and SH3 domain containing 3)
- SPATA4 (spermatogenesis associated 4)
- SPEF1 (sperm flagellar and cilia associated 1)
- STMN3 (stathmin 3)
- SYDE1 (synapse defective Rho GTPase activating protein 1)
- TAOK1 (TAO kinase 1)
- TAOK2 (TAO kinase 2)
- TESK1 (testis associated actin remodelling kinase 1)
- TJP1 (tight junction protein 1)
- TPPP (tubulin polymerization promoting protein)
- TRIM36 (tripartite motif containing 36)
- TWF2 (twinfilin actin binding protein 2)
